# PMC7333287 F9

Organism: Homo sapiens
Source: Enrichr library PFOCR Pathways 2023
Set type: genes read from a pathway figure of a published paper
Resource: https://pfocr.wikipathways.org/

Genes (16):
- BCL2 (BCL2 apoptosis regulator)
- NOS3 (nitric oxide synthase 3)
- GSK3B (glycogen synthase kinase 3 beta)
- RAF1 (Raf-1 proto-oncogene, serine/threonine kinase)
- LORICRIN (loricrin cornified envelope precursor protein)
- TP53 (tumor protein p53)
- RHEB (Ras homolog, mTORC1 binding)
- JAK2 (Janus kinase 2)
- BAD (BCL2 associated agonist of cell death)
- CDK2 (cyclin dependent kinase 2)
- EGF (epidermal growth factor)
- EGFR (epidermal growth factor receptor)
- RXRA (retinoid X receptor alpha)
- MDM2 (MDM2 proto-oncogene)
- MYC (MYC proto-oncogene, bHLH transcription factor)
- GRB2 (growth factor receptor bound protein 2)

Study: PMC7333287
